microRNA set: TMEM120B
Species: Homo sapiens
Database: miEAA, NPInter mature

microRNAs (7):
- hsa-miR-214-5p
- hsa-miR-433-3p
- hsa-miR-766-3p
- hsa-miR-877-3p
- hsa-miR-379-3p
- hsa-miR-331-3p
- hsa-miR-3529-5p
